Experimental Autoimmune Uveitis
Rattus norvegicus, Rat Genome Database disease ontology annotations

An experimental animal model used for the study of uveitis. It is commonly induced with interphotoreceptor retinoid-binding protein (IRBP) (relapsing EAU) or retinal S-Antigen (monophasic EAU).

Identifier: DOID:9005647
Parent terms: is a uveitis; is a autoimmune disease; is a Animal Disease Models
Child terms with annotated genes: Experimental Autoimmune Uveoretinitis (13)
Evidence codes: IDA direct assay; IEP expression pattern; IMP mutant phenotype; ISO sequence orthology

Genes annotated directly (19):
- Notch1 (notch receptor 1): disease progression, IEP PMID:31209505
- Fas (Fas cell surface death receptor): susceptibility, ISO PMID:11067900
- Il17a (interleukin 17A): IEP PMID:21686325; IMP PMID:24117055 | treatment, IDA PMID:23626769
- Ccl2 (C-C motif chemokine ligand 2): IEP PMID:15109911
- RT1-CE13 (RT1 class I, locus CE13): treatment, ISO PMID:15681796; ISO PMID:9232451
- Cx3cl1 (C-X3-C motif chemokine ligand 1): IEP PMID:16030495
- Sell (selectin L): IEP PMID:7690324
- Dll4 (delta like canonical Notch ligand 4): disease progression, IEP PMID:31209505
- Mmp1 (matrix metallopeptidase 1): onset, IEP PMID:19755419
- Tlr4 (toll-like receptor 4): ISO PMID:20207969
- Il10 (interleukin 10): ISO PMID:18390724 | disease progression, IEP PMID:31209505 | treatment, ISO PMID:16043105; ISO PMID:18495789
- Stat3 (signal transducer and activator of transcription 3): treatment, ISO PMID:22238646
- Icam1 (intercellular adhesion molecule 1): treatment, ISO PMID:8100190
- Cx3cr1 (C-X3-C motif chemokine receptor 1): IEP PMID:16030495; ISO PMID:19689733
- Socs1 (suppressor of cytokine signaling 1): ameliorates, ISO PMID:24993154
- Rpe65 (retinoid isomerohydrolase RPE65): ISO PMID:16109648
- Ctla4 (cytotoxic T-lymphocyte-associated protein 4): ISO PMID:11481266; ISO PMID:14528321
- Ccr2 (C-C motif chemokine receptor 2): ISO PMID:24736166
- Il1rn (interleukin 1 receptor antagonist): ISO PMID:16009838

Shown not to apply (1):
- Ccr2 : no association, ISO PMID:19357362

Further genes annotated to more specific terms (8):
- Ace2 (angiotensin converting enzyme 2)
- C3 (complement C3)
- Cd40lg (CD40 ligand)
- Cfb (complement factor B)
- Ifng (interferon gamma)
- Il2 (interleukin 2)
- Il4 (interleukin 4)
- Tnfrsf1a (TNF receptor superfamily member 1A)
